WM793
Homo sapiens, Harmonizome dataset CCLE Cell Line Gene Expression Profiles

Set type: cell line
Association: gene-cell line associations by differential expression of gene across cell lines
Measurement: gene expression by microarray

High expression (188):
ZP4 IL1B IL6 STEAP1B SCRN1 SMTN YKT6 DDX56 IRGQ LYPD1 LINC02915 NEIL2 SH3RF3 KDELR2 URGCP KCNC4 SNX8 INHBA C6orf58 FDCSP KRTAP7-1 NUDCD3 RABGEF1 PAPPA COL19A1
MRGPRX3 PLA2G7 COL5A3 CXCL1 HUS1 MICAL3 DENND2A ABL2 TNS3 LYPD6 TPST1 AP5Z1 SND1-IT1 EIF3B SFRP1 TAC1 EXTL1 TSPAN14 MRGPRX4 FKBP14 USB1 SCG5 GLI3 AMMECR1L DLGAP4
ZNF827 MMP1 LIF CCT6A ZNF783 PDGFA POLR1F TNIP3 FAM20C EPB41L3 TRIM58 MAFF SLC20A1 SEPTIN7 C7orf25 CXCL8 MPP4 CYCS DPY19L1 CLASP1 WNK4 FLT1 SNX24 STARD3NL INTS15
FZD8 ASL TMEM87B IL11 SERPINB2 PDE1C PURB BMP2 WNT5A CXCL3 LOC541472 DGCR11 FBXL18 DNAJB2 SLC4A3 AFAP1 HIVEP2 HYCC1 TOR1AIP2 IFNGR2 SNAPC1 FAT3 BNC2 CHPF2 SDC4
MMP3 CCDC71L HDAC9 COQ10B STK32B ATOSB SH3BP4 HPS5 PPP2R5B SND1 VGLL2 MGC24103 L3HYPDH PLOD3 STRA6 ACHE AK5 DENND5A SH2B3 RAB3GAP1 FRMPD4 SLIT2 MOK PSMG3 HIVEP3
CCM2 SLITRK5 ASTN1 FMN2 FHOD1 RGMB TRAPPC14 MGAM DBNL BRINP2 FZD9 SLC4A2 EXTL3 ICAM1 IGF2BP3 CNTNAP1 C8orf58 CHMP7 PMEPA1 IL24 GNA12 QKI TRIP12 ZFAND2A CHST3
ACVR1 BTN2A1 UPP1 MIER2 HIPK2 NEXN-AS1 NKAIN3 NSAP11 ZHX3 TOMM7 STC2 NAV3 CDH13 LOC646268 THBS2 SYT6 FAM110B WDR37 CCDC15 FGF2 TMEM120A POLR3G TTYH3 GLI2 MRM2
RALA MYPN BMPER FEM1A SLC25A12 SLC25A37 ARHGEF40 SPRY4 DLX1 ENOX1 ST3GAL4 IER3 LPP-AS2

Low expression (317):
COX14, RBBP8NL, CFAP221, ATF1, C2CD3, ASB8, TLR9, PSD, NDRG4, DAZAP2, OSM, GLUL, PCP4L1, MGAT5, MAPKAPK5-AS1, HEYL, CARTPT, GPR132, SYCE1L, LOC100506797, LCN12, PRSS55, ACAD10, ZNF563, DUOXA1,
KANSL2, NUDCD2, APOA1, SLC38A3, ZCRB1, LOC285593, MRPL38, CD4, YAF2, FUS, IL38, WFDC13, NLRP12, ZNF740, DMGDH, DUOX1, TMEM59L, FAS-AS1, CFAP91, DPEP1, SCNN1D, MPI, IFNW1, SLCO1C1, CLUHP3,
LDB3, MOGAT3, GRK2, LTA4H, ATF7, LOC100289361, SPEF1, FGF6, GALNT8, TAS2R1, DNAH12, MMD2, ZNF460, TCP10L, IFNB1, CHRND, TNFRSF13B, ACVRL1, RMND5B, GIP, ATP5MC2, CDH4, FMO9P, DDX23, GHRL,
AKR1A1, LGALS9, JAML, ZNF664, C3P1, PRPSAP1, ERICH4, CNTNAP2, PAIP2, PROC, PCBP1-AS1, KAT8, CST6, CNTFR, LOC100294362, FAM162A, INSL3, SMPD3, DDX3X, ALPI, LOC100631378, HRH3, EFHB, GYPB, KRTAP1-3,
GDE1, RPS23, HTR5A, ZNF675, LYPD3, AOC3, DRAXIN, NUDT17, TMEM106C, FOLR1, ZNF556, ZRANB2-AS1, TRPV6, GRID1, LRRC3, PSENEN, DRC11, LTAP1, CLCN1, DNAH7, P2RX4, EPB41L4A, LOC100128164, NONO, MCRS1,
SMPD2, BBS1, CMKLR1, CFAP65, CSDC2, PPIH, ADPRHL1, LOC284379, APOBEC3F, COPZ1, LOC286178, KRTAP5-9, DHX40, LAMC3, SMIM26, SAMD10, AVPR2, DPY30, TIMP4, KLK9, LMX1B, LETMD1, SMAD6, LINC00421, ALDH3B2,
TUBGCP4, LAS1L, EGFLAM-AS2, MIF4GD, TCP11L2, ING4, PDE4A, GDPD2, FAM9A, MKS1, LOC145694, IRAG1, LOC100507424, RTN4RL2, RPAP3, BLTP3A, GNLY, PCP2, RBL2, ARL11, EFCC1, FGF21, HCRTR1, ZNF843, HIP1R,
LRTM2, HMGCS2, LMNTD1, LOC100505835, LY6S-AS1, SLC22A31, LINC03122, PRUNE1, MYG1, LOC100652768, SNTG2, CASQ1, TSHZ2, TMEM277P, ERP29, RNF212, AK8, SAXO4, C2orf68, TAS2R41, CNTN6, ADM2, SCAF11, SIRT3, CDH26,
C22orf39, GJA10, WNT7A, IL3, C2CD4B, CACNG4, PPIL3, ZBTB7C-AS2, DENND6B, MED6, CLEC1B, TBC1D29P, HNRNPA1, GRM1, GLI4, ZNF474, LOC284798, KRTAP1-1, TP53AIP1, ACBD4, PRAM1, NYX, TRIM50, UPK3A, SMIM43,
PGLYRP2, MBTD1, XIST, USP3, SPARCL1, UCN3, TMEM25, ZBTB32, HIGD2A, COX6B1, GDF2, NR2C1, GLP1R, NUP210L, SLC12A1, MYO7A, KRT3, GPR22, FRMPD1, ZNF146, PTPRCAP, PLPPR3, PRKAG1, SPMAP1, LCA5L,
ERN2, PIERCE1, SLC2A11, ZNF875, DIO3OS, HYDIN, SP6, IGBP1, LINC00851, RALGAPA2, CRYBA4, GRIK5, C16orf89, PPP5C, MRPL10, WWOX, USP34, C11orf16, PET100, SMCO1, ITGAD, TAF11, NTN3, TLCD3B, GRB7,
ZNF527, CC2D1A, CLNK, SERPINA6, MAPK14, FIG4, RACGAP1, USP30, GRM4, SIT1, F7, CBX5, ESR2, SIM1, SCT, SIRPG, ARSL, TCF7, KCNA7, CD33, C19orf18, NCR3, ECI1, PPP1R26, ATE1,
ARSF, NDUFB7, MLH3, CYP3A43, THAP11, SPSB3, C15orf62, NAT2, NKAIN4, SFTPA2, NUP37, CPAMD8, BTF3P11, C9orf163, KCNK7, TARBP2, TFCP2
